blepharophimosis, ptosis, and epicanthus inversus syndrome
Homo sapiens, GenCC gene-disease validity submissions

Identifier: MONDO:0007201

Genes (1):
- FOXL2 (forkhead box L2): definitive (autosomal dominant, Ambry Genetics); strong (autosomal dominant, Labcorp Genetics (formerly Invitae)) PMID:11468277 PMID:15056605; definitive (autosomal dominant, G2P) PMID:11175783 PMID:11468277; strong (autosomal dominant, PanelApp Australia) PMID:17089161 PMID:18642388
